Gene-disease associations from all sources, text mining included, DisGeNET
Organism: Homo sapiens
Each line gives the genes, then the name.

C9, SMUG1 -> Favre-Racouchot Syndrome
SLC52A3 -> Fazio-Londe Syndrome
OPN1SW, TNC, MAOA -> Fear of heights
SCN1A, SCN1A-AS1 -> Febrile Convulsions, Familial, 3a
IL2, IL2RA, ISG20 -> Febrile Ulceronecrotic Mucha-Habermann disease
OCRL -> Febrile proteinuria
A2M, CRH, POMC -> Fecal peritonitis
MYH9 -> Fechtner syndrome (disorder)
UTS2, CCK, TAS2R38, WAS -> Feeding Disorders
UTS2, BDNF -> Feeding and Eating Disorders
PRKCA, NTM, SEPTIN11 -> Feeding behaviors
CASR -> Feeding intolerance
TRPM8 -> Feeling Cold
CCK -> Feeling Sick
CRP, EDN1 -> Feeling depressed
GPT -> Feeling nervous
GRIP1 -> Feeling suicidal (finding)
EIF3B -> Feeling tense
IL2 -> Feline Fibrosarcoma
AKT1, MDM2, TP53 -> Feline Lymphoma
CSNK2A1, SERPINA7, TP53 -> Feline Oral Squamous Cell Carcinoma
MSN, EZR -> Feline Osteosarcoma
IK, DYRK3 -> Female Athlete Triad Syndrome
AR -> Female Virilization
COQ2 -> Female anorgasmia
CAT, ODF3 -> Female genital tract infection
RGS2 -> Female stress incontinence
COL1A1, COL1A2 -> Femoral bowing present at birth, straightening with time
DONSON -> Femoral hypoplasia - unusual facies syndrome
BHLHA9 -> Femur bifid with monodactylous ectrodactyly
PIGA -> Ferro-cerebro-cutaneous syndrome
AREG, BTC, EREG, FECH -> Ferrochelatase deficiency
TP53, DICER1 -> Fetal Lung Adenocarcinoma
HNF4A, LIPC -> Fetal Macrosomia
MAOA, GIP, LEP, IGF2BP2, GAL -> Fetal Malnutrition
MAOA -> Fetal Nutrition Disorders
BNC2 -> Fetal Pyelectasis
AFP, DHCR7, HTC2 -> Fetal abnormality
ADRB2, AVP, EPO, LGALS9, HAVCR2 -> Fetal acidosis
TP53, DICER1 -> Fetal adenocarcinoma
